Organism: Homo sapiens
Source: DrugCentral

Targets (4):
- CHRM1 (cholinergic receptor muscarinic 1): allosteric modulator; pKd 5.1; gpcr
- CHRM2 (cholinergic receptor muscarinic 2): allosteric modulator; pKd 4.2; gpcr
- CHRM3 (cholinergic receptor muscarinic 3): allosteric modulator; pKd 5.2; gpcr
- CHRM4 (cholinergic receptor muscarinic 4): allosteric modulator; pKd 4.6; gpcr

Compound: eburnamonine
